Set: Flavimonas oryzihabitans
Species: Homo sapiens
Database: Enrichr library Rare Diseases AutoRIF ARCHS4 Predictions
Set type: genes associated with a disease
Resource: https://amp.pharm.mssm.edu/geneshot/

Genes (200):
AADACL2, ADA2, ADGRE2, ADGRE4P, AEBP2, AKAP13, ALG10B, ALPK1, AMPD3, ANKRD36BP2, ANKRD44, AOAH, AP000769.1, ARID2, ARL11, ATM, BACH1, BAG4, BCL10, BNIP3L, BPIFC, C5AR1, CAPNS2, CCDC141, CD163,
CFAP221, CFLAR, CHMP1B2P, CHP1, CLEC2A, CLEC4E, CLEC7A, CPEB2, CREBRF, CSF2RA, CSNK1A1, CTSS, CXADR, CYB5R4, CYLD, CYTH4, DAAM1, DCUN1D1, DCUN1D4, DDX60L, DMD, DOCK8, DSG1, EFCAB6, EIF4E,
EMILIN2, FAM117B, FAM76A, FGD4, FILIP1, FNIP1, GABPB2, GCA, GJA1, GLTP, GOLGA5P1, GPR155, GSDMA, HAL, HAPSTR1, HCK, HECA, HELB, HELZ, HIPK3, HTN1, IGSF6, IL10RA, IL17RA, IL6R,
INO80D, ITGAX, KCNJ5, KDM7A, KMT2E, KPLCE, KRT77, LCE1E, LCLAT1, LILRA5, LILRA6, LILRB2, LILRB5, LIN7C, LRIG2, LRRK2, LSM12, LYSMD1, MAFB, MAP3K1, MAP3K2, MARCHF1, MBD5, MDM4, MEFV,
MIER1, MMS22L, MORC3, MPEG1, MYH8, N4BP2L2, NAA15, NAIP, NCCRP1, NCF2, NEBL, NLRP12, NPL, ODF2L, P2RX4, PARD6B, PCMTD1, PDS5B, PELI1, PHC3, PIK3R5, PILRA, PLXNC1, POU5F2, PPP1CB,
PTBP2, PTEN, PTGIR, RAB33B, RAB3D, RABGAP1L, RC3H1, RESF1, RGPD5, RICTOR, RIPOR2, RNF144B, RNF149, RO60, RORA, RP11-225N10.3, RP11-44F14.1, SAR1A, SDR42E1, SEC22B, SENP5, SERPINB13, SIGLEC9, SIRPB2, SKIL,
SLC24A4, SLC43A2, SLC46A2, SLFN12L, SMAD2, SMAD9, SMCHD1, SPATA6L, SSH2, STARD8, STRN3, SYT14, TBL1XR1, TECRL, THAP5, THUMPD1, TIAL1, TLK1, TLR1, TLR2, TLR4, TLR8, TMEM106B, TMEM154, TMEM170A,
TMEM182, TMEM212, TMEM33, TMEM41B, TMEM45A, TNFRSF1B, TOR1AIP2, TRA2A, TTC39B, TTN, TULP4, USP15, USP3, VAV1, VCPIP1, VNN3P, WTAP, XRN1, ZBTB37, ZBTB43, ZNF273, ZNF442, ZNF568, ZNF808, ZNF891
